Pathway: Activin signaling pathway (ACT-SMAD2)
Species: Drosophila melanogaster
Database: FlyBase signaling pathways
Identifier: FBgg0001093
Child terms with annotated genes: Negative regulators of activin signaling pathway (ACT-N) (2); Positive regulators of activin signaling pathway (ACT-P) (4); Activin signaling pathway core components (ACT-C) (8)

Negative regulators of activin signaling pathway (ACT-N) (2):
mir-252, Fs

Positive regulators of activin signaling pathway (ACT-P) (4):
Fs, Snoo, tld, tok

Activin signaling pathway core components (ACT-C) (8):
daw, wit, Actbeta, Med, Smox, babo, myo, put
